Vaccinia virus Ankara double-stranded RNA binding protein
Homo sapiens, Enrichr library Virus-Host PPI P-HIPSTer 2020

Set type: human proteins that interact, or are predicted to interact, with a virus or viral protein
Resource: http://phipster.org/

Genes (65):
- UBD (ubiquitin like modifier D)
- CUL1 (cullin 1)
- H2AC4 (H2A clustered histone 4)
- H2AX (H2A.X variant histone)
- NPM1 (nucleophosmin 1)
- BAG3 (BAG cochaperone 3)
- CSNK2A1 (casein kinase 2 alpha 1)
- SRPK2 (SRSF protein kinase 2)
- STAT3 (signal transducer and activator of transcription 3)
- SUMO1 (small ubiquitin like modifier 1)
- H2AC12 (H2A clustered histone 12)
- H2AC11 (H2A clustered histone 11)
- PRKRA (protein activator of interferon induced protein kinase EIF2AK2)
- MSN (moesin)
- MYC (MYC proto-oncogene, bHLH transcription factor)
- H2AC1 (H2A clustered histone 1)
- SQSTM1 (sequestosome 1)
- APP (amyloid beta precursor protein)
- EP300 (EP300 lysine acetyltransferase)
- H2AZ1 (H2A.Z variant histone 1)
- STAT1 (signal transducer and activator of transcription 1)
- H2AC6 (H2A clustered histone 6)
- BRCA1 (BRCA1 DNA repair associated)
- H2AC20 (H2A clustered histone 20)
- TARS1 (threonyl-tRNA synthetase 1)
- H2AC18 (H2A clustered histone 18)
- MRPL44 (mitochondrial ribosomal protein L44)
- H2AC7 (H2A clustered histone 7)
- H2AZ2 (H2A.Z variant histone 2)
- ILF3 (interleukin enhancer binding factor 3)
- HSPA8 (heat shock protein family A (Hsp70) member 8)
- TRAF6 (TNF receptor associated factor 6)
- VCPIP1 (valosin containing protein interacting protein 1)
- RNPS1 (RNA binding protein with serine rich domain 1)
- SUMO2 (small ubiquitin like modifier 2)
- RAD23B (RAD23 nucleotide excision repair protein B)
- S100A8 (S100 calcium binding protein A8)
- CDK2 (cyclin dependent kinase 2)
- STAU2 (staufen double-stranded RNA binding protein 2)
- H2AC21 (H2A clustered histone 21)
- DTX3 (deltex E3 ubiquitin ligase 3)
- H2AJ (H2A.J histone)
- BTRC (beta-transducin repeat containing E3 ubiquitin protein ligase)
- YWHAE (tyrosine 3-monooxygenase/tryptophan 5-monooxygenase activation protein epsilon)
- PSMD4 (proteasome 26S subunit ubiquitin receptor, non-ATPase 4)
- TPM4 (tropomyosin 4)
- SRC (SRC proto-oncogene, non-receptor tyrosine kinase)
- HSPA4 (heat shock protein family A (Hsp70) member 4)
- GRB2 (growth factor receptor bound protein 2)
- STAU1 (staufen double-stranded RNA binding protein 1)
- EZR (ezrin)
- FN1 (fibronectin 1)
- ADAR (adenosine deaminase RNA specific)
- CUL3 (cullin 3)
- H2AC25 (H2A clustered histone 25)
- UBC (ubiquitin C)
- ELAVL1 (ELAV like RNA binding protein 1)
- ATM (ATM serine/threonine kinase)
- A1CF (APOBEC1 complementation factor)
- DCUN1D4 (defective in cullin neddylation 1 domain containing 4)
- TP53 (tumor protein p53)
- MTSS1 (MTSS I-BAR domain containing 1)
- H2AC14 (H2A clustered histone 14)
- CD8A (CD8 subunit alpha)
- NUMA1 (nuclear mitotic apparatus protein 1)
